RNA polymerase II activity (GO:0001055)
Danio rerio, FishEnrichr library GO Molecular Function 2018

Set type: genes annotated to a Gene Ontology molecular function

Genes (10):
polr2a, polr2c, polr2ea, polr2b, polr2k, polr2f, polr2j, polr2h, polr2eb, polr2l
